Relations of Homo sapiens AASDHPPT in MSigDB transcription factor motif sets, through Pathway Commons

AASDHPPT has its expression controlled by PAX4; SP1.